# PMC6547541-13059 2019 1713 MOESM2 ESM.xlsx-PageRank DN-Unnamed 18

Organism: Homo sapiens
Source: Enrichr library Rummagene signatures
Set type: gene sets mined from supplementary tables of open-access papers
Resource: https://rummagene.com/

Labelled down (396):
TRIM38, RAB27A, SF3B4, SATB1, RTF1, PRKD2, PNRC1, EIF5, MAML1, ITGA6, MTG1, DDX11, RPL7, ZNF219, SUB1, USP21, CEBPG, ZNF618, PIM1, CBX4, PINK1, ELP1, SRSF9, PLA2G1B, SALL2,
E2F3, GPRC5C, SMARCA2, IRF5, SNAPC5, SIRT7, TSPAN8, EIF2AK3, C4B_2, FBXW11, C6, MED10, MBTD1, PFDN1, ZNF524, NFIA, FRMD8P1, DNTTIP1, RALY, ZNF655, NR2F6, HSBP1, RBM14, MIF4GD, CHD8,
CAMK1D, CRY2, CHMP1A, ZNF667, SLC9A1, CDX2, POLDIP3, HOXB2, GSPT1, NFKBIB, UBXN2A, TCF7L1, NACC1, NAA60, ZNF107, EEFSEC, HIF1A, POFUT1, SCRT2, EEF2, TAF11, ZNF597, P2RY1, TRIM62, TP53INP1,
ILK, NME2, PPRC1, PRR13, LGR4, IRF6, HCFC1, RHOG, SRPK1, LSM14A, SORBS3, NFKBIL1, ZBTB45, GTF2IRD1, DDX11L8, TFAM, NEDD4L, TBL1Y, TAF15, G6PC1, KDM6A, TRIM8, IGF2, SIX3, ZNF664,
ERCC3, PIR, RBPMS2, NPAS2, PYHIN1, EBF1, MKNK2, HAMP, MED12, MKNK1, SCAP, INO80E, TFE3, U2AF2, POLR2H, PBX1, AXIN1, H2AC8, PSMB10, NR2F2, TAF6, ZBTB7A, OTX1, SUPT5H, SOX8,
PLA2G10, IRF7, RPLP0, POU2AF1, RBPJ, TGIF2, BCAR1, XRCC6, LMNA, PCK1, C4A, MECP2, CAMK1, YAP1, TSKU, MAN2B1, POU6F2, FRMD8, VTN, CEBPA, TRIB2, ZNF91, RNF41, KDM2A, CAMTA1,
EGFR, ZSCAN21, PTGES2, TOP1, GTF3C1, PRDM16, KHSRP, SPRED2, ZFP36, MACC1, MED1, MNAT1, MED22, PTPA, MRTFA, KLF6, CDK9, HIRA, TCEA3, CTIF, SMO, TADA3, BUD23, SEC16B, CDC34,
TNIP2, TFPT, PDPK2P, TARBP2, TNFRSF1B, RGS2, ZNF444, GATC, ERP29, ZMIZ2, MACROH2A2, NPNT, WDR5, SCRT1, ZFHX3, STAT1, MAVS, ZNF880, OVOL1, F2RL1, FABP4, RBM14-RBM4, HMG20B, CRTC2, ZBTB26,
PROX1, SRCAP, CTDSP1, WWC1, RAF1, RBX1, MAP3K5, PKIG, ETS1, TCF3, CILK1, ERF, MET, NME1-NME2, IRAK1, H1-2, FZD2, CELSR2, LEPR, INPPL1, DNM2, POLD1, ZBED6, ZBTB22, NSD3,
DDX6, MED25, HNRNPAB, ZNF99, CC2D1A, SCYL1, REL, PTPN22, RNF25, ZBTB16, RPL39, CDH13, RBM15B, ATF5, RPS6KB2, CDC6, ZNF513, TIPARP, PRKDC, MKKS, ZNF865, EDC3, KDM5C, RLIM, TRIM24,
CTH, NOP2, TRADD, NFKB2, ZNF420, ONECUT1, BHLHA15, S1PR1, FGF10, H2AC4, TEAD4, MICAL2, RBM39, BRD2, TOB2, MYBL2, SNRPA, KAT5, TRIM11, TARS2, ZXDA, ZNF362, USP16, MAP2K3, RPS2,
C4B, STK16, POM121B, MLLT1, NFE2L3, ZNF775, EIF4G1, LTF, RUVBL2, ZNF205, SMYD3, SMAD6, PRCC, TNFSF13, TICAM1, E2F1, SAV1, HNRNPA0, EP300, THRAP3, LBH, TET2, BCL3, MNT, JUN,
CHEK2, LANCL2, ZNF629, SFPQ, STRAP, ZNF592, FZD5, MED31, TAF8, MRTFB, ZNF710, ZNF704, SETD7, CRIP1, SSB, SMARCB1, NME2P1, NKX6-1, POM121, ZNF598, POM121C, PAWR, CEBPD, FKBP8, DAXX,
SMG5, IREB2, ESR1, ZNF324, SMARCD3, SAMHD1, TCF19, DNAJC2, HGS, RNH1, RNF40, PTK2B, CCNH, RPLP0P6, ZXDB, MEGF8, ELAVL1, UBAP2, OTUD7B, ZNF729, RPL9, C5, NOS1, F2, SETD1B,
HNRNPUL1, ZNF324B, NOSTRIN, DDX12P, ZNF768, EXOSC5, ZNF208, PRKCSH, RB1CC1, HNRNPR, SMARCD1, CD4, CDC37, PATZ1, EIF2AK4, TRAF7, MNDA, EGLN2, CCNE1, DAPK3, TRABD, PDPK1, MAF1, KANK2, CTNND1,
ZNF213, SNRNP70, MN1, NR5A2, GREM2, TBL1X, GMEB2, SMAD1, PARP10, NCOA2, MTA1, CSDC2, MYBBP1A, NUP85, PIWIL2, SAFB2, HMGA1, BCL6, MTA2, NFYC, ORC1

Study: PMC6547541
